Rh4
Homo sapiens, Enrichr library DepMap CRISPR GeneDependency CellLines 2023

Set type: genes whose CRISPR knockout reduces the fitness of a cancer cell line
Resource: https://depmap.org/

Genes (422):
AARS2, AASDHPPT, ACACA, ACSL3, ADAM11, ADAT2, ADAT3, ADH5, ADSS2, AGAP9, AKIRIN1, AKT1, ANAPC13, ANKRD17, ANKRD52, ANKRD65, AP3S1, AQP7, ARHGAP27, ARID2, ARID4B, ASCC2, ASCC3, ASH2L, ASNS,
ASPM, ATIC, ATMIN, ATP23, ATP5MC2, ATP5ME, ATP5MG, ATP5PF, ATXN10, ATXN7L3, BCS1L, BTAF1, C17orf58, C18ORF21, C1orf122, C1QBP, C3orf38, C9orf78, CACNB3, CAD, CASC3, CBLL1, CCDC12, CCNC, CD2BP2,
CDIN1, CDK2AP1, CDK6, CENPP, CENPU, CENPX, CEP55, CEP85, CHCHD3, CHD8, CHTF18, CHTF8, CIAO2A, CIRSR, CLPX, CNN2, COASY, COG6, COX11, COX6C, COXFA4, CPAMD8, CREBBP, CRYGD, CTAGE9,
CTC1, CTRB2, CWC25, CWF19L1, DCAF15, DCPS, DCTD, DDA1, DDI2, DDX28, DHODH, DICER1, DNAJB6, DNLZ, DPH6, DPY30, DRG1, DROSHA, DSCC1, DUXA, EAF1, EARS2, EEFSEC, EHMT2, EIF4E2,
EIF5AL1, ELOF1, EMC1, EMC2, EP300, ERCC6L, FAAP100, FAAP20, FAAP24, FAM25A, FAM50A, FANCA, FANCC, FANCE, FANCF, FANCG, FANCI, FANCL, FANCM, FARS2, FASN, FBXW7, FH, FOXK1, FOXO1,
FOXO3, FPGS, FRG2C, FZR1, GART, GATAD2A, GATB, GCSH, GFM1, GGN, GLMN, GOLGA6D, GOLGA8R, GOLT1B, GPAT2, GPATCH8, GTF2I, GTF3C6, GUCA2A, H2BC18, HAPLN2, HDAC2, HEMK2, HEXIM1, HIKESHI,
HMGN1, HNRNPA1L2, HSD17B10, HSD17B12, HSF1, HSP90AB1, HSPA14, HUS1, IDH3A, IER3, IGF1R, IMPDH2, INHBE, INTS10, INTS14, INTS15, IPPK, IRS1, ISCA1, ITPK1, JUN, KATNB1, KBTBD8, KDM8, KGD4,
KIF2C, KLF16, KPNA2, KRAS, KRTAP19-3, KRTAP4-3, KRTAP4-9, KRTAP5-3, KRTAP9-6, KRTCAP2, LARS2, LCE1B, LCE3A, LCN10, LENG8, LLPH, LRRC37A3, LSM12, LST1, LYPLA2, MAF1, MAP3K4, MAPK14, MAPKAP1, MARCHF5,
MARCHF9, MATN1, MATR3, MBD3, MBTPS2, MCMBP, MECR, MED10, MED19, MED7, METTL1, METTL15, MICOS10, MICOS13, MIMS1, MINDY2, MIOS, MMGT1, MRE11, MRM2, MRPL11, MRPL12, MRPL14, MRPL16, MRPL17,
MRPL2, MRPL20, MRPL22, MRPL23, MRPL24, MRPL28, MRPL3, MRPL46, MRPL47, MRPL48, MRPL54, MRPL9, MRPS15, MRPS17, MRPS18B, MRPS2, MRPS25, MRPS27, MRPS28, MRPS35, MRPS6, MSH2, MTERF3, MTFMT, MTHFD1,
MTIF2, MYBL2, MYCN, MYO1H, MYOD1, NACA2, NARS2, NBPF3, NDE1, NDUFA13, NDUFA8, NDUFS7, NFE2L1, NFKBIE, NIPBL, NOS1AP, NR2C2AP, NRDC, NSMCE1, NSMCE2, NSMCE4A, NSUN4, NUP35, NXT1, OGA,
OR4K1, OR4N2, ORC3, OST4, OXSM, PARS2, PAX3, PAXIP1, PDCD6IP, PDE12, PFAS, PIK3CA, PITRM1, PMVK, PNISR, PNKP, POLG, POLR1G, POM121, POT1, POTEF, POTEH, PPIH, PPY, PRAMEF18,
PRB2, PRDM10, PRORP, PRPF39, PRRC2A, PTCD1, PTP4A1, PUM1, PUS3, PYM1, QKI, QRSL1, RAB1A, RARS2, RASA4, RBIS, RBM10, RBM33, RBSN, RCC1L, REXO2, RGPD4, RHOF, RICTOR, RMI2,
RNASEH2A, RNASEH2B, RNASEH2C, RNF168, RNF25, RPIA, RPP25L, RTRAF, RTTN, SAFB, SDHAF2, SDHB, SEC23IP, SEPHS2, SEPSECS, SEPTIN14, SETDB1, SFTA2, SLC25A38, SLC25A5, SLC35B2, SLC4A7, SLIRP, SPATS1, SPCS1,
SRRD, SRRM2, SSBP1, SSBP3, STAG1, STAMBP, STARD7, STN1, STT3A, STX4, STXBP3, SUZ12, SVBP, SYNCRIP, TADA1, TAF5L, TAF6L, TECR, TEDC1, TEDC2, TEN1, TFDP2, THAP5, THOC6, TKT,
TMCO6, TPRKB, TRAPPC13, TRMT61A, TRNAU1AP, TRUB2, TSC22D2, TUBB4B, TUBD1, TUBE1, TWNK, TXNRD1, UBE2Q1, UBE2S, UBE2T, UBE2V1, UBE3D, UCHL5, UMPS, UQCRB, UTP14A, VGLL3, VMA21, VPS16, VPS36,
VPS45, VPS52, VPS53, VPS54, WAPL, WDR4, WSB2, XRCC1, YEATS2, YTHDF2, ZBTB2, ZBTB7A, ZC3H15, ZC3H4, ZEB2, ZFC3H1, ZKSCAN5, ZNF217, ZNF236, ZNF468, ZNF511, ZNF91
